Regulator: POU5F1 (POU class 5 homeobox 1)
Species: Homo sapiens
Database: RegNetwork

Targets (485):
HRH1, ACVR1, BIN1, MIR3188, DLX6, TRIM55, ARPP21, SFRP2, LINC00692, PRMT2IP, GATA6, PADI2, PTGER2, ST3GAL2, VSNL1, HMGB1, CBFA2T2, HMGA1, ZMIZ2, HS3ST3B1, VPREB3, MIR124-3, WBP11P1, BMP2, MIR3926-2,
FGF4, DDR2, BANK1, MYOG, SNORA36C, LRRTM3, FZD10-AS1, DPYSL3, MID1, IFNG, FOXA1, ATP2B1, H2BC4, ETS2, SMAD3, SNORA38, TBX6, SOX10, H2BC26, HOXC4, HMGB2, SRM, SOX8, CDKN1A, CLP1,
ADGRB2, RNASE2, LSM3, ADORA1, SASH1, DRC2, AARS2, EOMES, SUGP2, LRTM1, GAB2, RELT, H2BC12, ZFPM2, FAM20A, GRAMD2B, ZFP42, OR10A3, HOXA13, MAB21L2, WNT2B, LRRTM4, PLEKHA5, HABP2, HRCT1,
PMF1, FMOD, EBF2, ANO7, LRCH4, TIMM8A, TARBP2, VIP, SLC24A2, MAST4, SLC25A12, HOXC6, CREB3, PLEKHA6, ANGPTL8, MDGA2, CALCR, ZIC3, CRIPTO, ILDR2, ATF3, CNTROB, LPL, UBQLN4, ASCL3,
PATZ1, MGC12916, CDCA2, CSF3, TSPAN13, DOK7, MIR9-2, CDK2, NKX1-2, ABTB3, NRXN3, LNX1, ASB2, DNMT3A, MIR548G, PCDHGA3, EHF, GLRB, SLC10A5, DPYSL2, CCDC89, FANK1, ITPR3, TTC3P1, NEB,
STK33, BCL9L, EVI2B, OMG, PAX6, FGFR2, FTMT, MIR210HG, MIR135A2, LDB2, ELFN1, F2RL1, ACP3, TESPA1, MTRNR2L1, DLX3, TAGLN, H2BC18, LINC00977, FICD, H2BC3, FCN3, H2BC1, APPBP2, MDM2,
ARHGAP24, FRMD5, MIR548F2, MMP19, SCARNA5, CDH15, KCNMB2, MANF, MARF1, GPR65, NTM, WRN, TBX22, PCDHB4, PRDM10-DT, KBTBD11, RDH5, NEDD4, CRYZL1, THY1, CALB2, CHL1, ANK1, LOC100130331, LINC01102,
SCD, TNFRSF8, USP2-AS1, KCNJ11, EMBP1, RND3, MAB21L1, HSFX2, DLC1, IGDCC3, LOC646999, HORMAD2, NAV2-AS5, PSMB8, KCNQ1DN, MIR9-1HG, TMCC2, SAMD10, PTPN6, BEX3, L1TD1, ELF1, TSC22D3, SSH2, CPA4,
GPR39, SPAAR, NR6A1, CRBN, LUM, SESN3, CD82, RARG, MYO6, YPEL3, MIR1275, TECTB, MAP2K6, COXFA4L2, MTUS1, GON7, SPANXD, PCDH8, BEND3, RPS16P5, MIR3976, CDH11, CD84, GADD45G, EIF4E3,
ABHD15, CACNG1, PPFIA4, C17orf58, SORBS2, BCORP1, ALK, H2BP1, HMX3, PDGFRA, PRUNE2, LRP4, TRMT112, REEP3, LINC01019, KRTAP3-1, NEUROD6, EPHA6, ATF7, C12orf57, ATP2A2, PPP1R15B, FANCA, IPO9, LINC00523,
IL23A, CXCR3, PTGIR, HOXA10-HOXA9, HOXC12, JCHAIN, MINPP1, SLC10A2, CCN1, PRICKLE2, NRXN1, KDM3A, CYTIP, STAP1, PRDM1, CDK14, MIR3671, UPF3B, NANOG, FGF1, TMEM127, OR5C1, MGAM, MIR32, ID2,
DMD, PRRX1, TOR4A, SALL3, SYNE2, H3-3B, PKIA, NAV1, ATP13A4, H2BC14, DAXX, TMEM198B, MYL2, RNU12, GNPDA2, ZMYND8, SMCR8, MIR210, BSPRY, BHLHE41, DMAC2, HSFX1, DLL4, NDFIP1, RRAS,
FIZ1, PREPL, ARHGAP21, SHB, RIMS2, GRAMD4, TFEC, GSC, TUG1, SHOX, ANKRD30BL, DLL1, LINC00607, MEF2C, CRTAM, LINC00222, EDA2R, H2BC5, HLX, HTR6, BCL9, DLGAP3, RTN2, MIR29B2CHG, GNGT2,
TSPOAP1-AS1, RAP2C, LAMA2, MIR101-1, TNFAIP8, SH3GL3, SETD1B, HOXC5, SPP1, CACNA1E, WDFY3, UNC5C, TCF4, GSEC, GFOD1, TMEM100, DOK3, TBXT, KCNAB2, TBX18, EPC1, TRAF3IP2, GALNT1, TCF7, KANSL1L,
H2BC21, PTPRB, ZBTB20, MEF2D, AMOT, SNORA53, ING1, RILP, DACT3-AS1, NLE1, ASB18, GPM6A, PLA2G4D, TUBA1A, MIR4530, RALGPS1, HPN, CDX2, DAD1, AR, PFN2, MYBPH, RUFY3, KISS1, DDC,
TMT1B, ZSWIM6, CREBBP, UNC45B, DLX5, PCDHB15, IRX4, CADM1, CASKIN2, PNPLA3, ANP32AP1, PRRC2A, REM2, GADD45A, TMCC1, ESRRA, TGFBI, SEMA6A, HOXA10, STOML2, CITED2, MNAT1, ADAMTS6, KLHL1, KRT8P41,
LGR4, NBR1, MID1IP1, EWSR1, SERPINB10, ZNF70, CCDC184, SGPP2, FAABTP, RNF44, SNX16, ZFHX3, CNTNAP1, GAP43, CDK15, POLM, TP53INP2, PLEK, GPR19, CHMP4C, ITGA6, CKM, CLDN1, CNGB1, OR9K2,
BHLHA15, POU3F1, SMAD2, MYT1L, EBF3, IL7, CABLES2, POSTN, LINC02092, ROCK1P1, AMER1, CACNA1G, MIR4666A, CPO, COQ3, POU2F3, MIR3117, ADD3, HELZ2, MTBP, NKX6-1, ITGA7, DMPK, SLC39A13, BMP4,
RAB30-DT, NBR2, NHSL1, MIR9-2HG, OR1J1, LEF1, SEMA3E, KCNE3, SRCIN1, HS6ST2, SLC30A1, YDJC, DKK1, FOXD3, NAA15, CCDC159, H1-1, GFRA1, MPZL3, HNF1B, CPNE1, RPLP0P2, SEMA6D, NFIA, MAP2K4P1,
MYORG, ALOX5AP, SOX2, WWC2-AS2, SATB1, LZTS1, LEFTY1, MSC, FGF20, SERPINA9
